Organism: Drosophila melanogaster
Source: FlyBase gene groups

Members (8):
- CG33303 (uncharacterized protein)
- CG33774 (uncharacterized protein)
- Dad1 (Defender against apoptotic cell death 1)
- kud (kuduk)
- Ost48 (Oligosaccharyltransferase 48kD subunit)
- OstDelta (Oligosaccharide transferase Delta subunit)
- Ostgamma (Oligosaccharide transferase gamma subunit)
- Stt3B (Catalytic subunit 3B of the oligosaccharyltransferase complex)

Gene group: Oligosaccharyl transferase b complex (OSTB)
Identifier: FBgg0001973
Parent terms: subgroup of Oligosaccharyltransferase complexes (OST-C)
